Structure: 1st arch artery
Species: Mus musculus
Database: Alliance of Genome Resources curated wild-type expression
Identifier: EMAPA:16685
Parent terms: part of branchial arch artery
Aspect: anatomical structure

Genes expressed here (13):
- Epha4 (Eph receptor A4): (TS15, RNA in situ) PMID:11403717
- Efna1 (ephrin A1): (TS16, RNA in situ) PMID:9831653; (TS15, RNA in situ) PMID:9831653
- Hand2 (heart and neural crest derivatives expressed 2): (TS15, RNA in situ) PMID:8533092
- Gja5 (gap junction protein, alpha 5): (TS15, immunohistochemistry) PMID:9285645
- Dact3 (dishevelled-binding antagonist of beta-catenin 3): (TS14, RNA in situ) PMID:16881060
- Hspg2 (perlecan (heparan sulfate proteoglycan 2)): (TS18, immunohistochemistry) PMID:9337134
- Edn1 (endothelin 1): (TS15, RNA in situ) PMID:8575440; (TS16, RNA in situ) PMID:7615798; 1 more
- Dact1 (dishevelled-binding antagonist of beta-catenin 1): (TS14, RNA in situ) PMID:16881060
- Cd34 (CD34 antigen): (TS12, immunohistochemistry) PMID:9310481; (TS14, RNA in situ) PMID:9310481
- Foxo1 (forkhead box O1): (TS14, knock-in reporter) PMID:21397048
- Gja4 (gap junction protein, alpha 4): (TS15, immunohistochemistry) PMID:9285645
- Pecam1 (platelet/endothelial cell adhesion molecule 1): (TS15, immunohistochemistry) PMID:11094083; (TS15, immunohistochemistry) PMID:9285645; 1 more
- Ephb1 (Eph receptor B1): (TS15, RNA in situ) PMID:11403717
